shmoo formation: absent
Saccharomyces cerevisiae S288C, Saccharomyces Genome Database phenotype annotations

An alteration of morphology such that the cell has a mating projection, formed in response to mating pheromone by cells of Saccharomyces and other fungi with similar life cycles. Named after the Al Capp cartoon character, whose shape it resembles.

Genes whose perturbation gives this phenotype (17):
- STE5 (Ste5p): conditional, classical genetics, elevated temperature (34°C) | alpha factor added to concentr PMID:6993497
- HYP2 (translation elongation factor eIF-5A): conditional, classical genetics, elevated temperature (37°C) | alpha-factor (10 ug/ml, 2 hr) PMID:24923804
- BEM1 (phosphatidylinositol-3-phosphate-binding protein BEM1): unspecified, classical genetics, alpha-factor, shmooless; enlarges in a uniform manner; unable to localize cell surface growth after pheromone trea PMID:8013906
- STE4 (G protein subunit beta): conditional, classical genetics, elevated temperature (34°C) | alpha factor added to concentr PMID:6993497
- STE20 (mitogen-activated protein kinase kinase kinase kinase STE20): null, classical genetics PMID:1464311
- LIA1 (deoxyhypusine monooxygenase): null, classical genetics, alpha-factor (10 ug/ml, 2 hr) PMID:24923804
- STE2 (alpha-factor pheromone receptor STE2): conditional, classical genetics, elevated temperature (34°C), no shmoo formation when alpha factor added to the concentration, required for shmoo formation in wt  PMID:6993497
- CDC24 (Rho family guanine nucleotide exchange factor CDC24): conditional, classical genetics, permissive temperature (30°C) | alpha-factor, shmooless; enlarges in a uniform manner; unable to localize cell surface growth after pheromone trea PMID:8013906
- CDC50 (aminophospholipid translocase regulatory protein CDC50): conditional, classical genetics, permissive temperature (30°C), mutant cells are unable to form pear shaped cells PMID:11180453
- STE12 (homeodomain family transcription factor STE12): conditional, classical genetics, elevated temperature (34°C) | alpha factor added to concentr PMID:6993497
- SIR3 (chromatin-silencing protein SIR3): conditional, classical genetics, elevated temperature (34°C) | alpha factor added to concentr PMID:6993497
- STE7 (mitogen-activated protein kinase kinase STE7): conditional, classical genetics, elevated temperature (34°C) | alpha factor added to concentr PMID:6993497
- STE50 (Ste50p): null, classical genetics, α-factor (2μM), cells fail to polarize, while >80% of wt cells shmoo within four hours PMID:36538537
- SIR4 (chromatin-silencing protein SIR4): conditional, classical genetics, elevated temperature (34°C) | alpha factor added to concentr PMID:6993497
- BNI1 (formin BNI1): null, classical genetics, alpha-factor, mating projections absent; cells remain round PMID:9082982
- FAR1 (cyclin-dependent protein serine/threonine kinase inhibiting protein FAR1): null, classical genetics, alpha-factor (1 uM), appear as large cells with no shmoos (3 hours), and as large lobes with multiple nuclei connected by PMID:2147873
- STE11 (mitogen-activated protein kinase kinase kinase STE11): conditional, classical genetics, elevated temperature (34°C) | alpha factor added to concentr PMID:6993497
